# BioCarta 2013

Organism: Homo sapiens
Source: Enrichr library Enrichr Libraries Most Popular Genes
Set type: genes that appear most often in gene set libraries or data types
Resource: http://amp.pharm.mssm.edu/Enrichr

Genes (105):
- ACTA1 (actin alpha 1, skeletal muscle)
- ADCY1 (adenylate cyclase 1)
- AKT1 (AKT serine/threonine kinase 1)
- ATM (ATM serine/threonine kinase)
- BCL2 (BCL2 apoptosis regulator)
- CALM1 (calmodulin 1)
- CALM2 (calmodulin 2)
- CALM3 (calmodulin 3)
- CASP3 (caspase 3)
- CD247 (CD247 molecule)
- CD3D (CD3 delta subunit of T-cell receptor complex)
- CD3E (CD3 epsilon subunit of T-cell receptor complex)
- CD3G (CD3 gamma subunit of T-cell receptor complex)
- CD4 (CD4 molecule)
- CHUK (component of inhibitor of nuclear factor kappa B kinase complex)
- CREB1 (cAMP responsive element binding protein 1)
- CREBBP (CREB binding lysine acetyltransferase)
- CSNK2A1 (casein kinase 2 alpha 1)
- E2F1 (E2F transcription factor 1)
- EGFR (epidermal growth factor receptor)
- ELK1 (ETS transcription factor ELK1)
- EP300 (EP300 lysine acetyltransferase)
- FAS (Fas cell surface death receptor)
- FASLG (Fas ligand)
- FOS (Fos proto-oncogene, AP-1 transcription factor subunit)
- GNAQ (G protein subunit alpha q)
- GNAS (GNAS complex locus)
- GNB1 (G protein subunit beta 1)
- GNGT1 (G protein subunit gamma transducin 1)
- GRB2 (growth factor receptor bound protein 2)
- GSK3B (glycogen synthase kinase 3 beta)
- HLA-DRA (major histocompatibility complex, class II, DR alpha)
- HLA-DRB1 (major histocompatibility complex, class II, DR beta 1)
- HRAS (HRas proto-oncogene, GTPase)
- IFNG (interferon gamma)
- IKBKB (inhibitor of nuclear factor kappa B kinase subunit beta)
- IL2 (interleukin 2)
- IL4 (interleukin 4)
- IL6 (interleukin 6)
- ITGB1 (integrin subunit beta 1)
- JAK1 (Janus kinase 1)
- JAK2 (Janus kinase 2)
- JUN (Jun proto-oncogene, AP-1 transcription factor subunit)
- MAP2K1 (mitogen-activated protein kinase kinase 1)
- MAP2K2 (mitogen-activated protein kinase kinase 2)
- MAP2K3 (mitogen-activated protein kinase kinase 3)
- MAP2K4 (mitogen-activated protein kinase kinase 4)
- MAP2K6 (mitogen-activated protein kinase kinase 6)
- MAP3K1 (mitogen-activated protein kinase kinase kinase 1)
- MAP3K14 (mitogen-activated protein kinase kinase kinase 14)
- MAP3K7 (mitogen-activated protein kinase kinase kinase 7)
- MAPK1 (mitogen-activated protein kinase 1)
- MAPK14 (mitogen-activated protein kinase 14)
- MAPK3 (mitogen-activated protein kinase 3)
- MAPK8 (mitogen-activated protein kinase 8)
- MEF2C (myocyte enhancer factor 2C)
- MYC (MYC proto-oncogene, bHLH transcription factor)
- NFATC1 (nuclear factor of activated T cells 1)
- NFATC2 (nuclear factor of activated T cells 2)
- NFKB1 (nuclear factor kappa B subunit 1)
- NFKBIA (NFKB inhibitor alpha)
- PAK1 (p21 (RAC1) activated kinase 1)
- PIK3CA (phosphatidylinositol-4,5-bisphosphate 3-kinase catalytic subunit alpha)
- PIK3R1 (phosphoinositide-3-kinase regulatory subunit 1)
- PLCB1 (phospholipase C beta 1)
- PLCG1 (phospholipase C gamma 1)
- PPP2CA (protein phosphatase 2 catalytic subunit alpha)
- PPP3CA (protein phosphatase 3 catalytic subunit alpha)
- PPP3CB (protein phosphatase 3 catalytic subunit beta)
- PPP3CC (protein phosphatase 3 catalytic subunit gamma)
- PRKACB (protein kinase cAMP-activated catalytic subunit beta)
- PRKACG (protein kinase cAMP-activated catalytic subunit gamma)
- PRKAR1A (protein kinase cAMP-dependent type I regulatory subunit alpha)
- PRKAR1B (protein kinase cAMP-dependent type I regulatory subunit beta)
- PRKAR2A (protein kinase cAMP-dependent type II regulatory subunit alpha)
- PRKAR2B (protein kinase cAMP-dependent type II regulatory subunit beta)
- PRKCA (protein kinase C alpha)
- PRKCB (protein kinase C beta)
- PTK2 (protein tyrosine kinase 2)
- PTK2B (protein tyrosine kinase 2 beta)
- RAC1 (Rac family small GTPase 1)
- RAF1 (Raf-1 proto-oncogene, serine/threonine kinase)
- RB1 (RB transcriptional corepressor 1)
- RELA (RELA proto-oncogene, NF-kB subunit)
- RHOA (ras homolog family member A)
- RIPK1 (receptor interacting serine/threonine kinase 1)
- SHC1 (SHC adaptor protein 1)
- SOS1 (SOS Ras/Rac guanine nucleotide exchange factor 1)
- SRC (SRC proto-oncogene, non-receptor tyrosine kinase)
- STAT1 (signal transducer and activator of transcription 1)
- STAT3 (signal transducer and activator of transcription 3)
- STAT5A (signal transducer and activator of transcription 5A)
- STAT5B (signal transducer and activator of transcription 5B)
- SYT1 (synaptotagmin 1)
- TGFB1 (transforming growth factor beta 1)
- TGFB2 (transforming growth factor beta 2)
- TGFB3 (transforming growth factor beta 3)
- TNF (tumor necrosis factor)
- TNFRSF1A (TNF receptor superfamily member 1A)
- TP53 (tumor protein p53)
- TRA (T cell receptor alpha locus)
- TRADD (TNFRSF1A associated via death domain)
- TRAF2 (TNF receptor associated factor 2)
- TRB (T cell receptor beta locus)
- YWHAH (tyrosine 3-monooxygenase/tryptophan 5-monooxygenase activation protein eta)
